Organism: Xenopus tropicalis
Source: Gene Ontology annotations
Aspect: biological process
Evidence codes: IBA biological aspect of ancestor; IEA electronic annotation; ISS sequence or structural similarity

Genes annotated directly (5):
- calhm4 (calcium homeostasis modulator family member 4): involved in, IBA
- mfsd2b (major facilitator superfamily domain-containing protein 2b): acts upstream of or within, ISS
- pik3cg (phosphatidylinositol-4,5-bisphosphate 3-kinase catalytic subunit gamma): acts upstream of or within, IEA
- s1pr2: involved in, IBA
- spns2 (spinster homolog 2): acts upstream of or within, ISS | involved in, IBA

GO term: sphingosine-1-phosphate receptor signaling pathway
A G protein-coupled receptor signaling pathway initiated by sphingosine-1-phosphate binding to its receptor on the surface of a cell, and ending with the regulation of a downstream cellular process, e.g. transcription.
Identifier: GO:0003376
Synonyms: S1P receptor signaling pathway; S1P-activated G-protein coupled receptor signaling pathway; S1P-activated GPCR signaling pathway; S1P-stimulated signal transduction pathway
Parent terms: is a G protein-coupled receptor signaling pathway; is a sphingolipid mediated signaling pathway
